Transcription factor: TFAP2D (transcription factor AP-2 delta)
Species: Homo sapiens
Database: ChEA3 tissue library, prostate
Content: genes co-expressed with the factor in samples of this tissue

Co-expressed genes (300):
SLC17A6, EIF4E1B, SPATA31B1P, ZNF355P, COL6A5, RP11-440D17.6, SCN10A, RP11-552J9.12, CARS1P2, CENPUP1, OR5I1, OR2Z1, CTB-88F18.2, SLC25A3P1, RP11-736K12.1, CFAP95, GALNTL5, OR9G3P, MTND1P31, OR2J3, RP11-814M22.2, RP11-1277H1.3, OR6C65, RP11-68L18.2, MRGPRX2,
THAP12P8, RP11-342F21.1, RP11-589F4.2, OR5M1, PHKBP1, EIF4EBP2P1, UQCRHP4, CYB5AP4, OR8I1P, CNN2P7, RP4-666O22.3, OR52X1P, VN1R35P, RP11-59E19.3, SPAG11A, AC114783.1, RP11-318K12.1, ELOCP30, RP5-967N21.2, OR10AA1P, PLA2G12AP2, RP11-359P18.7, OR10J1, RP11-97F8.1, RP11-496I2.8,
OR4A16, RP4-560B9.6, OR5M8, OR5BR1P, RP11-707M1.1, CYP2C44, TAS2R7, OR5H14, RP11-72M10.5, OR5H15, RP11-568J23.7, LYPLA1P1, BNIP3P31, OR6D1P, LL22NC03-123E1.5, OR4A1P, RP11-719N22.1, RP11-505K1.1, OR2T12, PAXBP1P1, OR2N1P, RP11-388E23.4, CTD-2267D19.7, RP11-313I2.7, OR9G4,
RP5-1004I9.2, PABPC1P5, MTATP6P14, RP11-338L22.3, OR6C5P, ZKSCAN8P2, KIR2DP1, RP11-286H14.2, RP11-483E23.9, RP11-448N11.3, RP1-172I22.1, CTHRC1P1, OR5M10, RP11-455J15.1, OR2M5, CHCHD2P4, SFPQP1, KB-1433G4.1, KRT18P50, OR1D4, RP11-344A7.1, PDCL3P7, RPL36P18, ZNF646P1, CCDC34P1,
MOB1AP1, RP11-748L13.7, HMGB3P12, CDY22P, RP11-787P24.2, RP11-11N6.1, MRM3P1, HMGN1P16, CTD-2299I21.1, KRT8P27, CLPTM1LP1, RP11-163I18.2, FLT1P1, RP11-38O23.3, IFNWP15, RP11-232D9.2, NEK4P2, ELOCP13, HMGB1P46, KCNA1, RP3-377O6.2, AC018712.2, RPS27P5, PSMA6P3, RP11-392L5.2,
RP11-377H23.1, AC010153.3, NOS2P2, AC119403.1, SALL1P1, RP11-228G3.1, RP11-122C5.2, RP11-157B13.13, RP11-157B13.3, RPL30P5, MTCYBP22, KRT18P44, ZNF72BP, VPREB1, DDX18P6, RP11-760D2.10, MTND2P31, AC008173.1, TUBB4BP1, RP11-463H24.1, RP11-321E2.7, EI24P2, TAS1R2, EDDM3DP, KRT82,
TPM3P3, RP11-536C10.19, OR6M3P, NCAN, CTD-2521M24.10, C2orf69P4, RP11-512N21.1, RP11-250H24.6, RP3-388M5.8, CFTRP1, UGT2B29P, JKAMPP1, CTD-3145H4.1, GAPDHP41, MTATP6P18, RP11-395M19.1, TOMM22P6, CTD-2244C20.1, MTCYBP13, ZNF886P, RP11-481E4.1, ELK1P1, DUTP8, RP11-9L18.2, KRT128P,
SPMIP7, ATP5MC1P1, CNTNAP3P1, RP11-219H23.2, TRAV34, TMSB10P2, OR2H1, RP11-93K22.1, TRAV28, RP11-451H23.2, RP11-121C6.4, RP1-300I2.3, TRAJ33, RP11-524L6.3, SLC9B1P4, AC006326.3, ERVW-2, MTND1P35, RP11-339A11.1, RP11-572P18.2, MTCO1P23, RP11-296L22.7, MTCO2P4, OR11I1P, AC080002.1,
KIR3DL2, RPS12P21, RP11-107P7.1, FAM166AP3, TPST2P1, RP11-678G14.5, ISCUP1, CTD-2272G21.3, RPEP2, FDPSP6, RPS7P2, UBE2U, GTF2F2P2, RP5-901A4.5, IL17F, FAM106DP, RP11-521D12.4, POLR3GP2, RTN3P1, VN1R76P, MS4A5, FAM47C, TAS2R60, LL22NC03-88E1.18, DEFB103B,
IGHV7-34-1, CBX3P3, DEFB107B, OR56A3, RPL35AP3, OR5D17P, GABRG2, HCFC2P1, NDUFB5P1, CTD-2036J7.1, IGBP1P3, C10orf105, KRTAP10-5, TAS2R9, PABPC1P2, AC013269.5, RP11-678B3.1, METTL24, STRA8, SRRM1P2, RPL23AP93, OPALIN, GZMB, CTA-326K9.1, RP11-255E6.5,
TUBB8P2, AC008694.3, RANP7, IGHV3-65, MTCO3P1, RP11-1G11.2, KRTAP13-3, DEFB107A, GTF2IP3, RP11-762B21.5, CTB-152G17.4, RP11-228O6.2, E2F3P1, RP11-331H2.4, OR7E158P, RPL12P36, AC005777.3, RP11-90K18.1, FABP5P1, RP13-492C18.1, BUD31P2, MMP27, CTC-507E2.2, CYCSP49, RP11-101E5.7,
CT47A12, RP11-564C24.1, MTCYBP10, RP11-156F23.2, KRT8P20, ABHD17AP9, OR8A2P, SNX18P27, RP11-78F17.3, RP11-856M7.7, OR10Q2P, DPPA3, CEACAMP5, CTD-2269E23.4, CICP24, DUX4L28, NUTM1, RP11-632K21.7, TRAV8-4, UBQLN4P2, OR52L2P, RP11-160N1.8, RPL35AP30, AC139712.2, AC104698.2
